# NDEL1

Organism: Homo sapiens
Source: Harmonizome dataset Pathway Commons Protein-Protein Interactions
Set type: interacting protein
Association: protein-protein associations from low-throughput or high-throughput protein-protein interaction data
Measurement: association by data aggregation

nudE neurodevelopment protein 1-like 1. This gene encodes a coiled-coil protein that plays a role in multiple processes including cytoskeletal organization, cell signaling and neuron migration, outgrowth and maintenance. Alternatively spliced transcript variants encoding multiple isoforms have been observed for this gene, and a pseudogene of this gene is located on the long arm of chromosome X. [provided by RefSeq, Mar 2012] (NCBI Entrez Gene Database, 81565)

Genes (68):
- ANK2 (ankyrin 2)
- APP (amyloid beta precursor protein)
- AURKA (aurora kinase A)
- BUB1 (BUB1 mitotic checkpoint serine/threonine kinase)
- CAPZA2 (capping actin protein of muscle Z-line subunit alpha 2)
- CCDC88A (coiled-coil and HOOK domain protein 88A)
- CCNB1 (cyclin B1)
- CCNB2 (cyclin B2)
- CCSER1 (coiled-coil serine rich protein 1)
- CCSER2 (coiled-coil serine rich protein 2)
- CDC42 (cell division cycle 42)
- CDK1 (cyclin dependent kinase 1)
- CDK5 (cyclin dependent kinase 5)
- CDK5R1 (cyclin dependent kinase 5 regulatory subunit 1)
- CDK5R2 (cyclin dependent kinase 5 regulatory subunit 2)
- CENPF (centromere protein F)
- CEP170 (centrosomal protein 170)
- CEP63 (centrosomal protein 63)
- DCTN2 (dynactin subunit 2)
- DISC1 (DISC1 scaffold protein)
- DIXDC1 (DIX domain containing 1)
- DYNC1H1 (dynein cytoplasmic 1 heavy chain 1)
- DYNC1I1 (dynein cytoplasmic 1 intermediate chain 1)
- EDIL3 (EGF like and discoidin domains 3)
- ESPL1 (extra spindle pole bodies like 1, separase)
- FSCN1 (fascin actin-bundling protein 1)
- IMMT (inner membrane mitochondrial protein)
- KALRN (kalirin RhoGEF kinase)
- KATNA1 (katanin catalytic subunit A1)
- KATNB1 (katanin regulatory subunit B1)
- LMNB1 (lamin B1)
- LUC7L2 (LUC7 like 2, pre-mRNA splicing factor)
- MAGEA11 (MAGE family member A11)
- MAPK1 (mitogen-activated protein kinase 1)
- MBIP (MAP3K12 binding inhibitory protein 1)
- MIS18A (MIS18 kinetochore protein A)
- MLLT10 (MLLT10 histone lysine methyltransferase DOT1L cofactor)
- MRC2 (mannose receptor C-type 2)
- NDE1 (nudE neurodevelopment protein 1)
- NRF1 (nuclear respiratory factor 1)
- PAFAH1B1 (platelet activating factor acetylhydrolase 1b regulatory subunit 1)
- PAFAH1B2 (platelet activating factor acetylhydrolase 1b catalytic subunit 2)
- PAFAH1B3 (platelet activating factor acetylhydrolase 1b catalytic subunit 3)
- PLS3 (plastin 3)
- PPP1CA (protein phosphatase 1 catalytic subunit alpha)
- PPP1R18 (protein phosphatase 1 regulatory subunit 18)
- PXN (paxillin)
- RPA2 (replication protein A2)
- SLC25A10 (solute carrier family 25 member 10)
- SNX6 (sorting nexin 6)
- STAG2 (STAG2 cohesin complex component)
- SYNE1 (spectrin repeat containing nuclear envelope protein 1)
- TACC3 (transforming acidic coiled-coil containing protein 3)
- TMOD3 (tropomodulin 3)
- TPM2 (tropomyosin 2)
- TUBA1A (tubulin alpha 1a)
- TUBG1 (tubulin gamma 1)
- UBC (ubiquitin C)
- VCL (vinculin)
- YWHAE (tyrosine 3-monooxygenase/tryptophan 5-monooxygenase activation protein epsilon)
- YWHAG (tyrosine 3-monooxygenase/tryptophan 5-monooxygenase activation protein gamma)
- ZNF10 (zinc finger protein 10)
- ZNF17 (zinc finger protein 17)
- ZNF197 (zinc finger protein 197)
- ZNF211 (zinc finger protein 211)
- ZNF230 (zinc finger protein 230)
- ZNF365 (zinc finger protein 365)
- ZNF91 (zinc finger protein 91)

Link: http://www.ncbi.nlm.nih.gov/gene/81565
